BLACAT1 (BLACAT1 overlapping LEMD1 locus)
Homo sapiens, LncTarD

Positively regulated targets (6):
- CCR2 (C-C motif chemokine receptor 2): Breast cancer, ceRNA(miR-193a), cell proliferation(+);cell metastasis(+); PMID 30733855
- PSEN1 (presenilin 1): Head and neck squamous cell carcinoma, radiosensitivity(+);cell proliferation(+);apoptosis process(-);cell cycle(+); PMID 31944856
- Wnt/beta-catenin: Malignant glioma, cell proliferation(+);cell invasion(+);cell migration(+);epithelial to mesenchymal transition(+); PMID 31086604
- VASP (vasodilator stimulated phosphoprotein): Malignant glioma, ceRNA(miR-605-3p), cell proliferation(+);cell invasion(+);cell migration(+);cell growth(+); PMID 31093978
- TIMM8A (translocase of inner mitochondrial membrane 8A): Lung cancer, interact with mRNA, cell migration(+);apoptosis process(+);chemoresistance(+); PMID 33015788
- ABCB1 (ATP binding cassette subfamily B member 1): Gastric cancer, ceRNA(miR-361), chemoresistance(+);apoptosis process(-); PMID 29710482

Negatively regulated targets (8):
- MRPL28 (mitochondrial ribosomal protein L28): Colorectal cancer, histone modification, cell cycle(+);cell proliferation(+);prognosis(-); PMID 28277544
- MIR143 (microRNA 143): Cervical squamous cell carcinoma, cancer progression(+);cell migration(+);cell invasion(+); PMID 32046460
- MIR424 (microRNA 424): Cervical squamous cell carcinoma, cancer progression(+);cell migration(+);cell invasion(+); PMID 32046460
- miR-519d-3p: Ovarian cancer, sponge, WNT/beta-catenin signaling pathway(+);cancer progression(+); PMID 32095930
- MIR144 (microRNA 144): Non-small cell lung cancer, sponge, cell proliferation(+);cell migration(+);cell invasion(+); Lung cancer, sponse, cell proliferation;cell invasion;cell metastasis;apoptosis process; PMID 28885863, 30417217
- has-miR-485-5p: Hepatocellular carcinoma, sponge, cell proliferation(+);cell invasion(+);cell growth(+); PMID 31174090
- MIR361 (microRNA 361): Prostate cancer, sponge, cell proliferation(-); PMID 31957820
- miR-142-5p: Oral squamous cell carcinoma, sponge, cell viability(+);cell migration(+);cell invasion(+); PMID 31841186

Targets, other relation (2):
- EZH2 (enhancer of zeste 2 polycomb repressive complex 2 subunit): Urinary bladder cancer, interact with protein, cell metastasis(+);cell survival(+); Colorectal cancer, interact with protein, cell cycle(+);cell proliferation(+);prognosis(-); PMID 23688781, 28277544
- SUZ12 (SUZ12 polycomb repressive complex 2 subunit): Urinary bladder cancer, interact with protein, cell metastasis(+);cell survival(+); PMID 23688781
